GSK789
Homo sapiens, Probes & Drugs

Targets (32):
- ATAD2 (ATPase family AAA domain containing 2): biochemical pActivity 4.8
- ATAD2B (ATPase family AAA domain containing 2B): biochemical pActivity 4.8
- BAZ2A (bromodomain adjacent to zinc finger domain 2A): biochemical pActivity 4.8
- BAZ2B (bromodomain adjacent to zinc finger domain 2B): biochemical pActivity 4.5
- BPTF (bromodomain PHD finger transcription factor): biochemical pActivity 4.5
- BRD1 (bromodomain containing 1): biochemical pActivity 4.5
- BRD2 (bromodomain containing 2): inhibitor; biochemical pActivity 7.0
- BRD3 (bromodomain containing 3): inhibitor; biochemical pActivity 6.0; cellular pActivity 6.41
- BRD4 (bromodomain containing 4): inhibitor; biochemical pActivity 7.5
- BRD7 (bromodomain containing 7): biochemical pActivity 4.6
- BRD8 (bromodomain containing 8): biochemical pActivity 4.5
- BRD9 (bromodomain containing 9): biochemical pActivity 4.5
- BRDT (bromodomain testis associated): inhibitor; biochemical pActivity 6.2
- BRPF1 (bromodomain and PHD finger containing 1): biochemical pActivity 4.5
- BRPF3 (bromodomain and PHD finger containing 3): biochemical pActivity 4.5
- BRWD1 (bromodomain and WD repeat domain containing 1): biochemical pActivity 4.5
- CCL2 (C-C motif chemokine ligand 2): biochemical pActivity 6.17; cellular pActivity 7.3
- CECR2 (CECR2 histone acetyl-lysine reader): biochemical pActivity 4.5
- CREBBP (CREB binding lysine acetyltransferase): biochemical pActivity 4.5
- DRD4 (dopamine receptor D4): biochemical pActivity 6.0
- EP300 (EP300 lysine acetyltransferase): biochemical pActivity 4.6
- IL6 (interleukin 6): biochemical pActivity 5.45
- KAT2A (lysine acetyltransferase 2A): biochemical pActivity 4.5
- KAT2B (lysine acetyltransferase 2B): biochemical pActivity 4.5
- PBRM1 (polybromo 1): biochemical pActivity 5.0
- SMARCA2 (SWI/SNF related BAF chromatin remodeling complex subunit ATPase 2): biochemical pActivity 4.5
- SMARCA4 (SWI/SNF related BAF chromatin remodeling complex subunit ATPase 4): biochemical pActivity 4.5
- TAF1 (TATA-box binding protein associated factor 1): biochemical pActivity 7.3
- TAF1L (TATA-box binding protein associated factor 1 like): biochemical pActivity 6.4
- TNF (tumor necrosis factor): biochemical pActivity 6.06
- TRIM24 (tripartite motif containing 24): biochemical pActivity 4.7
- TRIM33 (tripartite motif containing 33): biochemical pActivity 4.5
